# arrhythmogenic right ventricular dysplasia 1

Organism: Mus musculus
Source: Alliance of Genome Resources disease annotations
Evidence codes: IEA electronic annotation

An arrhythmogenic right ventricular dysplasia that has material basis in heterozygous mutation in the TGFB3 gene on chromosome 14q24.

Associated genes (1):
- Tgfb3 (transforming growth factor, beta 3): implicated via orthology, IEA based on TGFB3 (Hsa)

Identifier: DOID:0110070
Synonyms: ARRHYTHMOGENIC RIGHT VENTRICULAR CARDIOMYOPATHY 1; ARRHYTHMOGENIC RIGHT VENTRICULAR CARDIOMYOPATHY, TYPE 1; ARVC1; ARVD1; familial arrhythmogenic right ventricular dysplasia 1
Parent terms: is a arrhythmogenic right ventricular cardiomyopathy; is a autosomal dominant disease
